Disease: AUTOINFLAMMATORY-PANCYTOPENIA SYNDROME
Species: Homo sapiens
Database: Rat Genome Database disease ontology annotations
Description: This disease is an autosomal recessive disorder characterized by severe anemia and thrombocytopenia apparent from early infancy, hepatosplenomegaly, and recurrent fevers associated with a hyperinflammatory state. Laboratory studies show increased levels of proinflammatory cytokines and increased expression of interferon-stimulated genes (ISGs).
Identifier: DOID:9001921
Synonyms: AIPCS; AUTOINFLAMMATORY-PANCYTOPENIA SYNDROME DUE TO DNASE2 DEFICIENCY; DNASE2-RELATED CONDITION
Parent terms: is a pancytopenia; is a Hereditary Autoinflammatory Diseases
Evidence codes: IAGP association of genotype and phenotype

Genes annotated directly (1):
- DNASE2 (deoxyribonuclease 2, lysosomal): IAGP from ClinVar; IAGP from OMIM; IAGP from ClinVar PMID:17576681; 1 more
